Organism: Homo sapiens
Source: GenCC gene-disease validity submissions

Genes (1):
- SALL4 (spalt like transcription factor 4): definitive (autosomal dominant, Ambry Genetics); strong (autosomal dominant, Labcorp Genetics (formerly Invitae)) PMID:12393809 PMID:12395297; strong (autosomal dominant, PanelApp Australia) PMID:20301547; definitive (autosomal dominant, G2P) PMID:12393809 PMID:12395297; 1 more

Disease: Duane-radial ray syndrome
Identifier: MONDO:0011812
